Organism: Homo sapiens
Source: Harmonizome dataset CCLE Cell Line Gene CNV Profiles
Set type: cell line
Association: gene-cell line associations by copy number variation of gene across cell lines
Measurement: copy number variation by microarray

High copy number (62):
- KRT84 (keratin 84)
- MCF2L (MCF.2 cell line derived transforming sequence like)
- MAPT (microtubule associated protein tau)
- WDR88 (WD repeat domain 88)
- ALPP (alkaline phosphatase, placental)
- SNX29P2 (sorting nexin 29 pseudogene 2)
- USP20 (ubiquitin specific peptidase 20)
- SEPTIN9 (septin 9)
- TUSC7 (tumor suppressor candidate 7)
- MIR198 (microRNA 198)
- FSTL1 (follistatin like 1)
- TRMT10C (tRNA methyltransferase 10C, mitochondrial RNase P subunit)
- PCNP (PEST proteolytic signal containing nuclear protein)
- LRRC58 (leucine rich repeat containing 58)
- NR1I2 (nuclear receptor subfamily 1 group I member 2)
- LNP1 (leukemia NUP98 fusion partner 1)
- GSK3B (glycogen synthase kinase 3 beta)
- GPR156 (G protein-coupled receptor 156)
- B4GALT4 (beta-1,4-galactosyltransferase 4)
- UPK1B (uroplakin 1B)
- ZBTB11-AS1 (ZBTB11 antisense RNA 1)
- IGSF11-AS1 (IGSF11 antisense RNA 1)
- ZBTB11 (zinc finger and BTB domain containing 11)
- RPL24 (ribosomal protein L24)
- CD86 (CD86 molecule)
- CFAP91 (cilia and flagella associated protein 91)
- NDUFB4 (NADH:ubiquinone oxidoreductase subunit B4)
- COX17 (cytochrome c oxidase copper chaperone COX17)
- POPDC2 (popeye domain cAMP effector 2)
- ARHGAP31 (Rho GTPase activating protein 31)
- PLA1A (phospholipase A1 member A)
- CDC50CP (CDC50 family member C, pseudogene)
- ADPRH (ADP-ribosylarginine hydrolase)
- LINC00882 (long independently transcribed non-coding RNA 882)
- TOMM70 (translocase of outer mitochondrial membrane 70)
- HGD (homogentisate 1,2-dioxygenase)
- RABL3 (RAB, member of RAS oncogene family like 3)
- TMEM39A (transmembrane protein 39A)
- CD80 (CD80 molecule)
- POGLUT1 (protein O-glucosyltransferase 1)
- TIMMDC1 (translocase of inner mitochondrial membrane domain containing 1)
- COL8A1 (collagen type VIII alpha 1 chain)
- GTF2E1 (general transcription factor IIE subunit 1)
- PDCL3P4 (PDCL3 pseudogene 4)
- TEX55 (testis expressed 55)
- CCDC54 (coiled-coil domain containing 54)
- ARB2BP (ARB2 family member B, pseudogene)
- IMPG2 (interphotoreceptor matrix proteoglycan 2)
- ILDR1 (immunoglobulin like domain containing receptor 1)
- POLQ (DNA polymerase theta)
- DTX3L (deltex E3 ubiquitin ligase 3L)
- MIX23 (mitochondrial matrix import factor 23)
- CASR (calcium sensing receptor)
- TMEM45A (transmembrane protein 45A)
- CSTA (cystatin A)
- SENP7 (SUMO specific peptidase 7)
- FAM162A (family with sequence similarity 162 member A)
- WDR5B (WD repeat domain 5B)
- CEP97 (centrosomal protein 97)
- HCLS1 (hematopoietic cell-specific Lyn substrate 1)
- NIT2 (nitrilase family member 2)
- NXPE3 (neurexophilin and PC-esterase domain family member 3)

Low copy number (525):
MVB12B, NR2F1-AS1, NR2F1, MIR2277, ARRDC3-AS1, ARRDC3, PGS1, ARB2A, POU5F2, KIAA0825, PSMD13, XPR1, ACACB, RNF145, LOC285629, UBLCP1, LSM11, THG1L, C1QTNF2, PTTG1, ZBED8, MIR3142, SLU7, C5orf52, MIR146A,
CLINT1, ADRA1B, FABP6, HAVCR1, HAVCR2, TIMD4, GARIN3, MED7, PPP1R2B, LOC285626, IL12B, SOX30, CCNJL, TTC1, HBEGF, IK, DND1, TMCO6, NDUFA2, WDR55, MIR3655, CD14, EIF4EBP3, APBB3, SLC35A4,
SRA1, ADRB2, NIPAL4, PCDHB2, TAF7, PCDHB4, SLC25A2, PCDHGB8P, PCDHB5, PCDHB1, FNDC9, PCDHB6, PCDHB15, PCDHB14, PCDHB18P, PCDHB19P, ARAP3, RELL2, HDAC3, FCHSD1, LOC100505658, PCDHB17P, SLC4A9, VTRNA1-3, VTRNA1-1,
GABRA6, ZMAT2, HARS2, HARS1, SH3TC2, CD74, TCOF1, RPS14, CDC23, KIF20A, ARSI, CAMK2A, REEP2, WNT8A, FAM53C, ETF1, SNORD63, HSPA9, MYOZ3, RBM22, AFAP1L1, MIR145, MIR143, IL17B, MIR378E,
C5orf58, PWWP2A, PURA, IGIP, SNHG4, SNORA74A, ITK, PCDHB3, PCDHA12, PCDHAC1, PCDHA13, PCDHAC2, PCDHB16, C5orf46, SPINK14, SPINK7, SPINK6, PCDHB7, PCDHB8, DEFB131A, FBXO38, HTR4, CCNG1, NUDCD2, ANKHD1,
ANKHD1-EIF4EBP3, RARS1, FBLL1, MIR103A1, PANK3, MIR103B1, VTRNA1-2, GABRB2, SCGB3A2, LOC285627, HMGXB3, TIGD6, SLC26A2, PDE6A, CDX1, EGR1, GFRA3, CDC25C, ECSCR, SYNPO, DCTN4, KDM3B, GRPEL2, CSNK1A1, PCYOX1L,
ARHGEF37, SMIM3, SPDL1, FGF13, PFDN1, CYSTM1, CYFIP2, SPRY4, PCDHB12, PCDHB13, PCDHB11, GNPDA1, RNF14, PCDH1, LOC729080, DIAPH1, MIR3912, NDFIP1, HMMR, MIR218-2, BRD8, NME5, LINC01366, SLC6A7, FAM13B,
PKD2L2, MYOT, STING1, PROB1, SPATA24, SLC23A1, MZB1, NPY6RP, NDST1, FOXI1, POU4F3, HNRNPA0, MIR5197, SPINK1, SPINK9, MAT2B, PCDHB9, PCDHB10, PCDH12, NPM1, ATP10B, FGF18, IRGM, GABRA1, ITPR1,
KCNMB1, DNAJC18, CARMN, TCERG1, GPR151, LARS1, RBM27, JAKMIP2, MATR3, STK32A, PPP2R2B-IT1, ADAM19, ZNF300, GPX3, ZNF300P1, DELE1, TLX3, CXXC5, GABRG2, SGCD, NRG2, YIPF5, KCTD16, CSF1R, PPARGC1B,
HMHB1, ARHGAP26-AS1, PDGFRB, KLHL3, MIR874, SLC36A2, PAIP2, LCP2, MIR585, CCDC69, GM2A, JAKMIP2-AS1, WWC1, MFAP3, SAP30L, EBF1, GRXCR2, TNIP1, PCDHGC3, PCDHGC4, PCDHGC5, SPINK5, HAND1, MIR3141, ATOX1,
SLC36A1, SPATA31J1, FAM114A2, GABRP, LTC4S, MIR1229, MGAT4B, TBC1D9B, MAPK9, CANX, MAML1, PRELID2, SCGB3A1, LRRTM2, LOC100268168, RPL26L1, DUSP1, SPARC, CNOT8, SPINK13, NKX2-5, GABPB1-IT1, HDC, PLAC8L1, RUFY1,
NR3C1, DPYSL3, DRD1, SFXN1, MIR4634, FBXW11, FAXDC2, MIR340, SQSTM1, MRNIP, G3BP1, RANBP17, CNOT6, UBE2D2, OR2Y1, FLT4, DTWD1, CBY3, FGF7, CPEB4, SNORA74B, CDHR2, RNF44, GPRIN1, CREBRF,
SNCB, MIR4281, LOC100507387, GEMIN5, BOD1, HNRNPH1, RMND5B, NHP2, N4BP3, GMCL2, ABLIM3, FAM153CP, PROP1, MIR4712, GABPB1-AS1, SLC27A2, SPECC1, DBN1, PFN3, F12, PRR7, DDX41, DOK3, B4GALT7, FAM193B,
PDLIM7, TMED9, MSX2, KIF4B, RNF130, ACYP2, BNIP1, SH3RF2, PCDHGA5, PCDHGA4, PCDHGA9, PCDHGA7, PCDHGA6, PCDHGA11, PCDHGB3, PCDHGA10, PCDHGB4, PCDHGB5, PCDHGB2, PCDHGA12, PCDHGB1, PCDHGB7, PCDHGA3, PCDHGA2, PCDHGA1,
PCDHGB6, PCDHGA8, SIL1, HEIH, LINC00847, MGAT1, KIAA1191, ARL10, HIGD2A, NOP16, MRPL22, KCTD8, ERGIC1, NSG2, C5orf47, SECISBP2L, FAF2, CLTB, TIFAB, DCANP1, LOC285593, ZNF879, ZNF354C, STC2, ZNF454,
ZFP62, GRK6, PRR7-AS1, SLC34A1, MACROH2A1, LINC02900, SH3PXD2B, BTNL9, CXCL14, CPLX2, FGFR4, MIR4638, SIMC1, EFCAB9, UBTD2, ATP6V0E1, SMAD5-AS1, LOC389332, VTRNA2-1, SMAD5, EIF4E1B, IL9, SLC25A48, LECT2, GABPB1,
FLJ16171, MXD3, PRELID1, RAB24, PITX1, LOC202181, RGS14, LMAN2, AACSP1, GFPT2, LOC643201, NEURL1B, OR2V1, UIMC1, HK3, ZNF346, GLRA1, TRIM41, CAMLG, SEC24A, PHYKPL, HNRNPAB, TSPAN17, TGFBI, LOC340074,
CLK4, ZNF354A, ZNF354B, ZFP2, C5orf24, GRIA1, CATSPER3, SAP30L-AS1, TXNDC15, MIR4461, PCBD2, DDX46, NEUROG1, NMUR2, OR2V2, SAR1B, TRIM7, NDUFAF4P1, COPS2, MIR4716, SHC4, GRM6, TRIM52, ADAMTS2, FGF1,
ATP8B4, XTBD1, SLC36A3, INSYN2B, TRPC7, GCNT4, ENC1, FBXL21P, HEXB, BTF3, ANKRA2, UTP15, RASGEF1C, GALK2, FOXD1, TMEM174, LARP1, MIR3661, UBE2B, TCF7, SKP1, UNC5A, ANXA6, ARHGAP26, ZCCHC9,
GFM2, NSA2, JADE2, MIR4804, TMEM171, CDKL3, MIR548F3, CTNNA1, MIR4803, CARTPT, THOC3, FAM169A, FAM151B, MTRNR2L2, DHFR, TNPO1, C5orf15, ZBED3, AGGF1, SNORA47, CRHBP, S100Z, BHMT, BHMT2, MIR5003,
DMGDH, FAM227B, MAP1B, PTCD2, MRPS27, PPP2CA, KCNIP1, RPS23, OTP, HMGCR, HRH2, POLK, POC5, GALNT10, NSD1, ANKRD34B, CMYA5, TENT2, LOC644936, F2R, NCRUPAR, SPZ1, VDAC1, F2RL2, FCHO2

Set: CORL51
disease: carcinoma, lung small cell (Cell Line Ontology, CLO_0002593)
